Organism: Candida parapsilosis CDC317
Source: Gene Ontology annotations
Aspect: biological process
Evidence codes: IEA electronic annotation

Genes annotated directly (1):
- VPS34 (phosphatidylinositol 3-kinase): acts upstream of or within, IEA

GO term: phosphatidylinositol-3-phosphate biosynthetic process
The chemical reactions and pathways resulting in the formation of phosphatidylinositol-3-phosphate, a phosphatidylinositol monophosphate carrying the phosphate group at the 3-position.
Identifier: GO:0036092
Synonyms: phosphatidylinositol-3-phosphate anabolism; phosphatidylinositol-3-phosphate biosynthesis; phosphatidylinositol-3-phosphate formation; phosphatidylinositol-3-phosphate synthesis; PI(3)P biosynthesis; PtdIns3P biosynthesis
Parent terms: is a phosphatidylinositol phosphate biosynthetic process
